PBX1 (PBX homeobox 1)
Homo sapiens, ChEA3 tissue library, other lower GI

Content: genes co-expressed with the factor in samples of this tissue

Co-expressed genes (300):
ROBO1, SEC31A, CACHD1, BRD10, KDM5B, CDC42BPA, SCAF8, TUSC3, KIDINS220, ZFYVE9, BNC2, ASH1L, PSD3, PCDH18, FER, FSTL1, ARID2, RBFOX2, TBC1D5, KLF12, FBN1, DLC1, ICE1, CEP170, DOCK1,
YLPM1, DYNC2H1, TTC3, RYK, PPP2R3A, IARS1, DSEL, CLASP1, ATG2B, GIT2, KMT2A, ANKRD50, MPDZ, DST, TEAD1, ANKRD17, NF1, TANC2, CDK14, BLTP1, KLHL11, ATMIN, MAML2, POGK, LRP6,
FAM186B, RFX7, ARHGAP28, SETD2, APBB2, ZBED6, ANAPC1, IRS1, RNF169, ZMYM4, TP53BP1, USP34, BMPR2, CDH11, RP11-792A8.3, MYCBP2, INVS, CHD9, TP53BP2, SACS, TNKS, TTC28, ATP2B4, AL109923.1, SEC24B,
EIF4G2, PTPRD, MBD5, TRIP12, XPO7, PCDHGB3, DNAJC13, CPED1, NEGR1, WNK1, DOCK7, ARHGAP21, TAB2, RP11-762B21.5, STAG1, CPLANE1, MIA3, DIP2B, EPG5, ZDBF2, PSMD10P1, CKAP5, ZBTB39, PTPRM, SEC24D,
COL5A2, SETX, COG6, RAB3GAP1, ZNF462, PYGO1, RHOBTB1, NSMAF, NSD1, RP11-486G15.1, MYO9A, GSK3B, QSER1, RP11-677M14.6, EIF4G3, MCFD2, CHD8, KIF13A, TRAPPC11, MGA, EXOC2, USP24, HECTD1, NOTCH2, ERCC6L2,
MAP3K4, EPC2, RABEP1, DDR2, ZKSCAN8, SOCS5, ATF7IP, ASCC3, RBM12, AC109631.1, CDK13, RP11-589M4.4, KLHL10, AKT3, TET2, RABGAP1, TSC1, RP1-130L23.1, EFCAB14, DICER1, PTPN13, MBNL2, ALMS1, EXOC4, RAPGEF2,
SEC23IP, UBR1, UBR5, RTTN, DDX18P1, PTPN2P2, ANKRD28, PHACTR2P1, SPIRE1, TASOR2, SNX19, ZZZ3, FAT4, HUWE1, MYO1B, ADGRA3, ZNF518B, PCDHGC5, TAS2R30, MTMR2, ECPAS, BLTP3B, ACVR1, YEATS2, FBXO38,
RP11-311B14.1, ANKIB1, EIF2AK4, GPRASP2, KCTD20, RLIM, ADNP, BICC1, TET1, DDHD1, FNDC3A, PTPN21, CLTC, GATAD2B, RAB3GAP2, MTND6P32, HMGB3P14, ERC1, TAS2R3, DRP2, NBEA, AGO1, RALGAPA1, LNPK, EGFR,
PDGFC, WASF3, MAPK10, CBL, EHBP1, ST6GALNAC3, TTL, RNF38, FNDC3B, DYM, NUP98, RP11-5N19.3, EXOC6B, TSPYL5, ERMP1, FBXL4, ZSCAN26, EML1, LAMC1, SETD5, AMER1, LATS1, NCBP1, EPHA6, PCDHGA9,
POFUT3, ARHGEF12, PRKDC, CNOT1, CTD-2339M3.1, VPS13B, PSME4, SEPTIN11, MSH6, KAT6A, ZNF45, ZNF286A, ZNF134, ZFHX4, PDE5A, CLDN20, RAB11FIP1P1, RPL12P24, ZNF318, ZFR, RALGAPB, AK3P5, PDS5A, UTP25, RIMBP3,
CCDC136, CH17-164J11.1, WDR41, EMSY, RNF150, STARD9, MED13, GTF3C4, CALU, CLASP2, MAP2K4, APC, AQR, CAMSAP2, UBE2CP1, ERCC6, CCSER2, DIXDC1, CSDE1, PIK3R4, RANBP9, TENM3, RPS15AP16, ARNT, ZNF644,
TMEM39A, NUP133, FOCAD, IPO9, AC019070.1, HACD3, AC092881.1, USP46, MID2, PDGFD, SPART, ASXL2, PANX1, ZNF521, LRCH2, TRIO, SPG11, INPP5F, ASAP2, AFF4, WDFY1, UBR4, MEX3C, TPP2, ITGB1
